# MRPL17

Organism: Homo sapiens
Source: Enrichr library BioPlex 2017
Set type: proteins that physically interact with the named protein or belong to its complex
Resource: http://bioplex.hms.harvard.edu/

Genes (15):
MRPS30, MRPL50, MRPL28, RPL18, ZNF324B, RPL13, MRPL42, RSPRY1, MRPL41, MRPL47, RPS8, MRPL12, MRPL4, MRPL39, MRPL10
